Relations of Homo sapiens KRTAP9-9 in curated interaction databases, through Pathway Commons

KRTAP9-9 interacts with MCM2 (BioGRID) [PMID 25963833].